NEK7 (NIMA related kinase 7)
Homo sapiens, KEA3, HIPPIE library

Content: binding partners from HIPPIE

Interacting proteins (34):
- ANKS3 (ankyrin repeat and sterile alpha motif domain containing 3)
- ANKS6 (ankyrin repeat and sterile alpha motif domain containing 6)
- CBS (cystathionine beta-synthase)
- DPH3 (diphthamide biosynthesis 3)
- DYNLL1 (dynein light chain LC8-type 1)
- EML4 (EMAP like 4)
- GPR107 (G protein-coupled receptor 107)
- IFT122 (intraflagellar transport 122)
- IL13RA2 (interleukin 13 receptor subunit alpha 2)
- LAMP3 (lysosome associated membrane protein 3)
- LLGL2 (LLGL scribble cell polarity complex component 2)
- NEK6 (NIMA related kinase 6)
- NEK7 (NIMA related kinase 7)
- NEK8 (NIMA related kinase 8)
- NEK9 (NIMA related kinase 9)
- NFATC1 (nuclear factor of activated T cells 1)
- NLRP3 (NLR family pyrin domain containing 3)
- P4HA2 (prolyl 4-hydroxylase subunit alpha 2)
- P4HB (prolyl 4-hydroxylase subunit beta)
- PCDHGB1 (protocadherin gamma subfamily B, 1)
- PLK1 (polo like kinase 1)
- RREB1 (ras responsive element binding protein 1)
- SCYL1 (SCY1 like pseudokinase 1)
- SHARPIN (SHANK associated RH domain interactor)
- SLC39A9 (solute carrier family 39 member 9)
- TERF1 (telomeric repeat binding factor 1)
- TNF (tumor necrosis factor)
- TRIM25 (tripartite motif containing 25)
- WDR19 (WD repeat domain 19)
- WDR35 (WD repeat domain 35)
- ZNF214 (zinc finger protein 214)
- ZNF331 (zinc finger protein 331)
- ZNF556 (zinc finger protein 556)
- ZNF669 (zinc finger protein 669)
